# PMC5686906-12881 2017 490 MOESM10 ESM.docx-0-Table S5 Coding Variants With MAF 0 1 In Iceland Shared Between All Three Affected Family Members 4 MAF

Organism: Homo sapiens
Source: Enrichr library Rummagene transcription factors
Set type: gene sets mined from supplementary tables of open-access papers
Resource: https://rummagene.com/

Genes (16):
- TG (thyroglobulin)
- RTF2 (replication termination factor 2)
- DHRS7 (dehydrogenase/reductase 7)
- PREPL (prolyl endopeptidase like)
- SESN3 (sestrin 3)
- SETDB1 (SET domain bifurcated histone lysine methyltransferase 1)
- DENND2A (DENN domain containing 2A)
- CNTN2 (contactin 2)
- NOL4 (nucleolar protein 4)
- SSC5D (scavenger receptor cysteine rich family member with 5 domains)
- COL7A1 (collagen type VII alpha 1 chain)
- COPA (coat protein complex I subunit alpha)
- HRNR (hornerin)
- ELAC2 (elaC ribonuclease Z 2)
- CYYR1 (cysteine and tyrosine rich 1)
- COBL (cordon-bleu WH2 repeat protein)

Study: PMC5686906
